protein transport (GO:0015031)
Drosophila melanogaster, FlyEnrichr library GO Biological Process 2018

Set type: genes annotated to a Gene Ontology biological process

Genes (140):
Scamp Sec31 tamo Vps29 wkd GAPcenA Rab40 p115 Arf4 CG8841 PICK1 Sara Snx27 Rab30 Arf6 Lap1 loj CG8155 Rab23 RabX5 Syx17 Myo10A TBC1D16 Chmp1 Arl5
Syx7 Osbp Rab9Db Rab32 Vps26 Arp3 CG9356 Rab35 Tbc1d15-17 Lis-1 RabX1 Vps24 plx WASp RabX2 Rab9D Rab18 Dhc64C CG9308 Tbc1d8-9 CG31787 CG42390 Sec71 RabX4 tbc
Rab9Fb Rab9E opm beta'COP Rab10 Sec6 Rab27 CHMP2B ninaC didum Syx6 GAPsec alphaCOP Rab4 Syx8 p24-1 p24-2 Sys1 Evi5 Arl6 CG15399 Vps2 Tbc1d22 gammaSnap1 Rab26
Rph comt Rab7 bic CG17819 Arl1 g Rab5 l(2)gd1 CG1695 CG45076 Ran Arfrp1 CG4789 emb wls unc-119 Arpc1 Rich Rab19 CG4074 Rab9Fa gammaSnap2 Syx16 RabX6
Rab1 Sar1 Rab9 Rab3 Rab14 Nup358 Arf1 CG31495 Rab2 CG12241 Syx4 DCTN1-p150 Rab8 Vps25 Arl4 Rab6 Nup50 CHOp24 Rab21 Syx5 bai Rab39 CG4041 eca sau
Sec5 CG7083 Nsf2 CG5916 Snx17 Syx1A RanBP3 Vps35 TBC1D5 Arfip CG5447 CG42795 dnd Syx13 Rab11
